Organism: Candida dubliniensis CD36
Source: Gene Ontology annotations
Aspect: cellular component
Further genes annotated only to more specific terms: 495
Evidence codes: IEA electronic annotation

Genes annotated directly (1):
- PDA1 (pyruvate dehydrogenase (acetyl-transferring) subunit E1 alpha): located in, IEA

GO term: intracellular membrane-bounded organelle
Organized structure of distinctive morphology and function, bounded by a single or double lipid bilayer membrane and occurring within the cell. Includes the nucleus, mitochondria, plastids, vacuoles, and vesicles. Excludes the plasma membrane.
Identifier: GO:0043231
Synonyms: intracellular membrane-enclosed organelle
Parent terms: is a membrane-bounded organelle; is a intracellular organelle
Child terms with annotated genes: nucleus (306); mitochondrion (69); vacuole (37); endoplasmic reticulum (50); Golgi apparatus (31); cis-Golgi network (2); microbody (9); intracellular vesicle (18)
